# beta-ureidopropionase activity

Organism: Bos taurus
Source: Gene Ontology annotations
Aspect: molecular function
Evidence codes: IEA electronic annotation

Catalysis of the reaction: N-carbamoyl-beta-alanine + H2O = beta-alanine + CO2 + NH4+.

Genes annotated directly (1):
- UPB1 (beta-ureidopropionase 1): enables, IEA

Identifier: GO:0003837
Parent terms: is a hydrolase activity, acting on carbon-nitrogen (but not peptide) bonds, in linear amides
